Organism: Homo sapiens
Source: MSigDB 2026.2.Hs, GO biological process

Members (30):
- ITGB3 (integrin subunit beta 3)
- ITGB1 (integrin subunit beta 1)
- CXCL13 (C-X-C motif chemokine ligand 13)
- ITGA4 (integrin subunit alpha 4)
- CCL5 (C-C motif chemokine ligand 5)
- FERMT3 (FERM domain containing kindlin 3)
- ICAM1 (intercellular adhesion molecule 1)
- NPNT (nephronectin)
- PLPP3 (phospholipid phosphatase 3)
- ITGA2B (integrin subunit alpha 2b)
- ICAM4 (intercellular adhesion molecule 4 (Landsteiner-Wiener blood group))
- ITGAM (integrin subunit alpha M)
- ITGAX (integrin subunit alpha X)
- ITGAL (integrin subunit alpha L)
- WNK1 (WNK lysine deficient protein kinase 1)
- ADA (adenosine deaminase)
- PIEZO1 (piezo type mechanosensitive ion channel component 1 (Er blood group))
- ICAM5 (intercellular adhesion molecule 5)
- SKAP1 (src kinase associated phosphoprotein 1)
- PTK2 (protein tyrosine kinase 2)
- CD3E (CD3 epsilon subunit of T-cell receptor complex)
- VCAM1 (vascular cell adhesion molecule 1)
- PODXL (podocalyxin like)
- ICAM3 (intercellular adhesion molecule 3)
- ICAM2 (intercellular adhesion molecule 2)
- DPP4 (dipeptidyl peptidase 4)
- ITGB2 (integrin subunit beta 2)
- SWAP70 (switching B cell complex subunit SWAP70)
- ITGAD (integrin subunit alpha D)
- ADAM9 (ADAM metallopeptidase domain 9)

Gene list: GOBP_CELL_CELL_ADHESION_MEDIATED_BY_INTEGRIN
cell-cell adhesion mediated by integrin
Exact source: GO:0033631
